negative regulation of type I interferon production
Mus musculus, Gene Ontology annotations

Any process that stops, prevents, or reduces the frequency, rate, or extent of type I interferon production. Type I interferons include the interferon-alpha, beta, delta, episilon, zeta, kappa, tau, and omega gene families.

Identifier: GO:0032480
Synonyms: down regulation of type I interferon production; down-regulation of type I interferon production; downregulation of type I interferon production; negative regulation of type I IFN production
Parent terms: is a negative regulation of cytokine production; is a regulation of type I interferon production
Regulates: negatively regulates type I interferon production
Child terms with annotated genes: negative regulation of interferon-alpha production (5); negative regulation of interferon-beta production (16)
Aspect: biological process
Evidence codes: IBA biological aspect of ancestor; IDA direct assay; IEA electronic annotation; IGI genetic interaction; IMP mutant phenotype; ISO sequence orthology; ISS sequence or structural similarity

Genes annotated directly (20):
- Acod1 (aconitate decarboxylase 1): involved in, IMP PMID:23609450
- Atg12 (autophagy related 12): involved in, IDA PMID:17709747
- Atg5 (autophagy related 5): involved in, IDA PMID:17709747
- Ctps1 (cytidine 5'-triphosphate synthase 1): involved in, IDA PMID:39719712
- Dhx58 (DExH-box helicase 58): involved in, IMP PMID:21525357; IEA; ISO
- Gbp7 (guanylate binding protein 7): involved in, ISS
- Gpatch3 (G patch domain containing 3): involved in, IEA; IBA; ISO
- Havcr2 (hepatitis A virus cellular receptor 2): involved in, IMP PMID:22842346
- Igtp (interferon gamma induced GTPase): involved in, ISO
- Ilrun (inflammation and lipid regulator with UBA-like and NBR1-like domains): involved in, ISS; IBA; IEA; ISO
- Irf2 (interferon regulatory factor 2): involved in, IDA PMID:2208287; IDA PMID:2475256; IMP PMID:8402903
- Irgm1 (immunity-related GTPase family M member 1): involved in, IMP PMID:21633090; IMP PMID:33510463; ISO
- Irgm2 (immunity-related GTPase family M member 2): involved in, ISO
- Kat8 (K(lysine) acetyltransferase 8): involved in, IDA PMID:30842237
- Nmi (N-myc (and STAT) interactor): acts upstream of or within, IGI with Irf7 PMID:23956435
- Peli3 (pellino 3): acts upstream of or within, IMP PMID:23042151
- Pphln1 (periphilin 1): involved in, ISS; ISO
- Qki (quaking, KH domain containing RNA binding): involved in, ISO; ISS
- Siglec1 (sialic acid binding Ig-like lectin 1, sialoadhesin): acts upstream of or within, ISO | involved in, ISO
- Xaf1 (XIAP associated factor 1): acts upstream of or within, ISO | involved in, ISO

Genes annotated directly: involved in, ISS; IEA; ISO (6):
Banf1 Tasor2 Nploc4 Ufd1 Rnf125 Mphosph8

Genes annotated directly: involved in, IEA; ISO (4):
Ddx56 Ift54 Rbx1 Trim27

Genes annotated directly: acts upstream of or within, ISO | involved in, IEA; ISO (4):
- Cul3 (cullin 3)
- Klhl22 (kelch-like 22)
- Ptpn11 (protein tyrosine phosphatase, non-receptor type 11)
- Tyrobp (TYRO protein tyrosine kinase binding protein)

Complexes and other annotated entities (1):
- Atg5-Atg12 complex: involved in, IDA PMID:17709747

Further genes annotated to more specific terms (15):
Atg9a, Cactin, Crebbp, Gbp4, Morc3, Nlrc3, Nlrx1, Ppm1b, Ptprs, Pycard, Rel, Relb, Sirpa, Traip, Yy1
